Organism: Mus musculus
Source: Gene Ontology annotations
Aspect: molecular function
Evidence codes: IDA direct assay; IEA electronic annotation; IMP mutant phenotype; ISO sequence orthology

Genes annotated directly (1):
- Pdpk1: enables, IDA PMID:10075713; IDA PMID:15116068; IMP PMID:15116068; IDA (has input Tssk3) PMID:16336268; 5 more

GO term: 3-phosphoinositide-dependent protein kinase activity
Phosphatidylinositol-3-phosphate-dependent catalysis of the reaction: ATP + a protein = ADP + a phosphoprotein.
Identifier: GO:0004676
Synonyms: phosphatidylinositol-3-phosphate protein kinase activity
Parent terms: is a protein serine/threonine kinase activity
